# R7AL(WBbt:0004006)

Organism: Caenorhabditis elegans
Source: WormEnrichr library Anatomic Associations WormBase 2018
Set type: genes associated with an anatomical structure

Genes (26):
arl-13 arl-6 bbs-1 bbs-2 bbs-5 bbs-8 cat-2 ceh-13 che-13 che-2 daf-25 dmd-3 eat-20 ins-2 ldb-1 lov-1 mab-20 mab-21 mab-23 mab-3 mec-6 osm-12 osm-5 pkd-2 sop-3
unc-130
